Gene list: PBX3
Organism: Homo sapiens
Source: Harmonizome dataset ENCODE Transcription Factor Targets (part 2 of 3)
Set type: transcription factor
Association: target gene-transcription factor associations by binding of transcription factor near transcription start site of gene
Measurement: transcription factor DNA-binding by ChIP-seq
pre-B-cell leukemia homeobox 3.  (NCBI Entrez Gene Database, 5090)
Link: http://www.ncbi.nlm.nih.gov/gene/5090

Genes, continued:
HNRNPH3 HNRNPK HNRNPL HNRNPLL HNRNPR HNRNPU HNRNPUL1 HNRNPUL2 HNRNPUL2-BSCL2 HOGA1 HOMEZ HOOK1 HOOK3 HOTAIRM1 HOXA1 HOXA10 HOXA10-HOXA9 HOXB2 HOXB9 HOXC4 HOXC5 HOXC6 HOXC9 HOXD8 HOXD9
HPCAL4 HPD HPGD HPN HPS3 HRAS HRCT1 HRH1 HROB HS3ST3A1 HS3ST3B1 HSCB HSD17B11 HSD17B12 HSD17B14 HSD17B3 HSD17B7 HSD17B7P2 HSD3B7 HSDL2 HSF2 HSH2D HSP90AB1 HSP90B1 HSPA13
HSPA14 HSPA1L HSPA2 HSPA4L HSPA5 HSPA8 HSPB1 HSPB3 HSPB6 HSPB9 HSPBP1 HSPD1 HSPE1 HSPE1-MOB4 HSPH1 HTR1D HTR5A HTR7 HTRA2 HTT HTT-AS HUS1 HYAL2 HYAL3 HYCC1
HYCC2 HYDIN HYI HYKK HYMAI HYPK IAH1 IARS1 IBA57 IBTK ICAM1 ICAM2 ICAM4 ICE1 ICE2 ICMT ICOSLG ID1 ID2 ID3 IDH1 IDH3A IDH3G IDI1 IDS
IER2 IER3 IER5 IER5L IFFO1 IFI27L2 IFI30 IFI6 IFIT1 IFIT3 IFITM1 IFITM2 IFITM3 IFNAR2 IFNGR2 IFRD1 IFT140 IFT172 IFT20 IFT27 IFT46 IFT56 IFT57 IFT74 IFT80
IFT88 IGBP1 IGF1 IGF2BP1 IGF2BP2-AS1 IGF2BP3 IGF2R IGFBP4 IGFBP6 IGFLR1 IGFN1 IGHMBP2 IGLON5 IGSF8 IGSF9 IGSF9B IK IKBKB IKBKG IKZF2 IKZF3 IKZF5 IL10RA IL11 IL11RA
IL15 IL17RA IL19 IL21R IL23R IL24 IL2RB IL32 IL4 IL4I1 IL6 IL6ST IL7R IL9R ILF2 ILF3 ILK ILKAP IMMP1L IMMT IMP3 IMP4 IMPDH2 INAFM1 INCA1
INCENP INF2 ING1 ING2 ING3 ING4 ING5 INHBA INHBE INIP INO80 INO80C INO80D INO80E INPP5A INPP5D INPP5E INPP5K INPPL1 INSIG1 INSIG2 INSR INTS1 INTS10 INTS12
INTS13 INTS14 INTS15 INTS2 INTS3 INTS4 INTS5 INTS6 INTS6L INTS8 INTS9 IP6K1 IPMK IPO13 IPO4 IPO9 IPPK IQCB1 IQCC IQCH IQSEC3 IQUB IRAG1-AS1 IRAG2 IREB2
IRF1 IRF2 IRF2BP1 IRF2BP2 IRF2BPL IRF3 IRF4 IRF7 IRF8 IRF9 IRGM IRGQ IRS1 IRS2 IRX2 IRX2-DT IRX3 IRX5 ISCA1 ISCA2 ISCU ISG20 ISL1 ISLR ISOC1
ISOC2 IST1 ISY1 ISY1-RAB43 ISYNA1 ITFG1 ITFG2 ITGA2 ITGA3 ITGA7 ITGAE ITGAL ITGAV ITGB1 ITGB1BP1 ITGB1BP2 ITGB2 ITGB5 ITGB8 ITGBL1 ITPKC ITSN1 ITSN2 IVD IVL
IVNS1ABP IYD IZUMO4 JADE1 JADE2 JAG1 JAG2 JAK2 JAK3 JAKMIP1 JARID2 JCAD JDP2 JKAMP JMJD1C JMJD4 JMJD6 JMJD7 JMJD7-PLA2G4B JMJD8 JOSD1 JOSD2 JPH1 JPT1 JPT2
JPX JRK JRKL JUN JUNB JUND JUP KANK3 KANSL1L KANSL2 KANSL3 KARS1 KAT2A KAT2B KAT5 KAT6A KAT6B KAT7 KAT8 KATNA1 KATNAL2 KATNB1 KATNBL1 KAZN KBTBD2
KBTBD3 KBTBD4 KBTBD8 KCNA6 KCNAB2 KCNAB3 KCNC3 KCND1 KCNH4 KCNIP2 KCNJ15 KCNK1 KCNK2 KCNQ1OT1 KCNRG KCTD10 KCTD11 KCTD15 KCTD18 KCTD2 KCTD20 KCTD21 KCTD5 KCTD6 KCTD7
KCTD8 KCTD9 KDELR1 KDM1A KDM2A KDM3A KDM3B KDM4A KDM4B KDM4C KDM5A KDM5B KDM5C KDM5D KDM6A KDM7A KDSR KEAP1 KGD4 KHDC1 KHDC4 KHDRBS2 KHK KHSRP KIAA0232
KIAA0319L KIAA0513 KIAA0586 KIAA0753 KIAA0930 KIAA1143 KIAA1586 KIAA2013 KICS2 KIDINS220 KIF11 KIF13B KIF14 KIF15 KIF18B KIF1B KIF1C KIF20B KIF21A KIF24 KIF27 KIF2C KIF5B KIF5C KIF7
KIF9 KIFC3 KIN KISS1R KIZ KLC1 KLC2 KLC3 KLC4 KLF10 KLF12 KLF13 KLF16 KLF2 KLF3 KLF4 KLF5 KLF6 KLF7 KLF9 KLHDC2 KLHDC3 KLHL11 KLHL12 KLHL15
KLHL17 KLHL18 KLHL21 KLHL25 KLHL26 KLHL27 KLHL28 KLHL4 KLHL41 KLHL6 KLKP1 KLLN KLRC2 KLRC3 KMO KMT2A KMT2C KMT2D KMT2E KMT5A KMT5B KMT5C KNL1 KNTC1 KPNA2
KPNA4 KPNA5 KPNB1 KPTN KRABD5 KRAS KRCC1 KREMEN1 KREMEN2 KRI1 KRT18 KRT19 KRT33B KRT7 KRT8 KRT80 KRTAP10-1 KRTAP10-12 KRTAP10-2 KRTAP10-4 KRTAP10-5 KRTAP10-6 KRTAP10-7 KRTAP2-4 KRTAP21-3
KRTAP4-9 KRTCAP2 KRTCAP3 KSR1 KSR2 KYAT1 KYAT3 L2HGDH L3HYPDH L3MBTL2 L3MBTL3 LACTB LACTB2 LAG3 LAGE3 LAMA5 LAMB1 LAMB3 LAMC1 LAMP1 LAMTOR1 LAMTOR4 LAMTOR5 LANCL1 LANCL2
LAPTM4A LAPTM4B LAPTM5 LARP4 LARP7 LARS2 LASP1 LATS1 LATS2 LAYN LBH LBX2 LCA5 LCA5L LCK LCLAT1 LCMT1 LCN1 LCN8 LCOR LCORL LCP1 LCTL LDAH LDHA
LDHAL6B LDHB LDLR LEMD2 LEMD3 LENG1 LENG9 LEPR LEPROT LETM2 LGALS1 LGALS17A LGALS3 LGALS9 LGALS9B LGALS9C LGI4 LGMN LGR4 LHB LHFPL2 LHFPL6 LHX5 LIF LIG1
LIG3 LILRA2 LILRB1 LILRB3 LIM2 LIMD1 LIMD2 LIMK1 LIMK2 LIMS1 LIMS3 LIMS3-LOC440895 LIMS4 LIN37 LIN52 LIN7C LINC00028 LINC00029 LINC00111 LINC00114 LINC00115 LINC00161 LINC00173 LINC00184 LINC00189
LINC00200 LINC00235 LINC00240 LINC00254 LINC00265 LINC00273 LINC00313 LINC00324 LINC00336 LINC00339 LINC00426 LINC00460 LINC00467 LINC00471 LINC00472 LINC00473 LINC00474 LINC00475 LINC00515 LINC00525 LINC00526 LINC00589 LINC00652 LINC00862 LINC01011
LINC01465 LINC01546 LINC01547 LINC01548 LINC01550 LINC01555 LINC01963 LINC02389 LINC02817 LINC02860 LINC02875 LINC02878 LINC02902 LINC02909 LINC02913 LINC02915 LINC03040 LINC03042 LINS1 LIPA LIX1 LIX1L LLGL1 LLGL2 LMAN1
LMAN2 LMAN2L LMBR1 LMBR1L LMBRD2 LMCD1 LMF2 LMLN LMNA LMNB1 LMNB2 LMO4 LMO7 LMOD1 LMTK2 LMTK3 LMX1B LNP1 LNPEP LNPK LNX2 LOC100093631 LOC100126784 LOC100128164 LOC100128531
LOC100128573 LOC100128682 LOC100129917 LOC100130093 LOC100130417 LOC100130691 LOC100130705 LOC100130872 LOC100130880 LOC100130950 LOC100131496 LOC100131564 LOC100131655 LOC100131691 LOC100132352 LOC100132356 LOC100132741 LOC100132891 LOC100133091 LOC100133315 LOC100133920 LOC100134368 LOC100134868 LOC100190986 LOC100240735
LOC100268168 LOC100270804 LOC100272216 LOC100272217 LOC100287015 LOC100287042 LOC100287944 LOC100288069 LOC100288778 LOC100288842 LOC100288846 LOC100288911 LOC100289230 LOC100289361 LOC100289495 LOC100289511 LOC100289561 LOC100294362 LOC100499194 LOC100499489 LOC100505549 LOC100505622 LOC100505658 LOC100505718 LOC100505782
LOC100505795 LOC100505918 LOC100506178 LOC100506368 LOC100506469 LOC100506801 LOC100506844 LOC100506990 LOC100507156 LOC100507217 LOC100507250 LOC100507346 LOC100507373 LOC100507462 LOC100507501 LOC100507564 LOC100507600 LOC100630918 LOC100630923 LOC143666 LOC145474 LOC145783 LOC145845 LOC148413 LOC152225
LOC154761 LOC155060 LOC220729 LOC256880 LOC283194 LOC283335 LOC283683 LOC283922 LOC284023 LOC284080 LOC284648 LOC284837 LOC285074 LOC285484 LOC285627 LOC286059 LOC286190 LOC286238 LOC339803 LOC339874 LOC344967 LOC374443 LOC388242 LOC389247 LOC389705
LOC389765 LOC389906 LOC391322 LOC392196 LOC400927 LOC400958 LOC401052 LOC439994 LOC440028 LOC440434 LOC440600 LOC440700 LOC441242 LOC441666 LOC442132 LOC541473 LOC554206 LOC606724 LOC613037 LOC613038 LOC63930 LOC642236 LOC642361 LOC642846 LOC643770
LOC643923 LOC644656 LOC644961 LOC645166 LOC645513 LOC646626 LOC646762 LOC646862 LOC646903 LOC646999 LOC647323 LOC648987 LOC652276 LOC653486 LOC653653 LOC654342 LOC727710 LOC728175 LOC728323 LOC728554 LOC728613 LOC728730 LOC728743 LOC729603 LOC729970
LOC730101 LOC730668 LOC81691 LOC91450 LOH12CR2 LONP2 LOXL1 LOXL3 LOXL4 LPAR2 LPCAT3 LPCAT4 LPIN1 LPXN LRATD1 LRCH3 LRCH4 LRFN4 LRIF1 LRIG1 LRIG2 LRP10 LRP12 LRP4 LRP6
LRP8 LRPPRC LRR1 LRRC17 LRRC2 LRRC24 LRRC27 LRRC28 LRRC3 LRRC34 LRRC37A3 LRRC3C LRRC40 LRRC41 LRRC45 LRRC47 LRRC56 LRRC8A LRRFIP2 LRRK2 LRRN3 LRRTM1 LRRTM3 LRSAM1 LRWD1
LSAMP LSM11 LSM14A LSM14B LSM3 LSM4 LSM5 LSM6 LSM7 LSMEM1 LSP1 LSR LTBP1 LTN1 LTO1 LTV1 LUC7L LUC7L2 LUC7L3 LUM LUZP1 LY6K LY6S-AS1 LY75 LY75-CD302
LY86 LYNX1 LYPD1 LYPD3 LYPLA2 LYPLAL1 LYRM1 LYRM4 LYSMD1 LYST LZIC LZTFL1 LZTR1 LZTS2 MAB21L1 MACC1 MACIR MACO1 MACROD2 MACROD2-AS1 MACROH2A1 MAD1L1 MAD2L1BP MAD2L2 MADD
MAF MAF1 MAFA MAFB MAFG MAFG-AS1 MAFK MAGEC1 MAGI1 MAGI2 MAGI2-AS3 MAGI3 MAGIX MAGOH MAIP1 MAK MALAT1 MALSU1 MALT1 MAMDC4 MAML1 MAML2 MAML3 MAMLD1 MAMSTR
MAN1A1 MAN1A2 MAN1B1 MAN2A1 MAN2B1 MAN2C1 MANBAL MANEA MANF MAP1B MAP1LC3B MAP1LC3B2 MAP1LC3C MAP1S MAP2K1 MAP2K2 MAP2K3 MAP2K4 MAP2K6 MAP2K7 MAP3K1 MAP3K11 MAP3K12 MAP3K14 MAP3K3
MAP3K4 MAP3K8 MAP3K9 MAP4 MAP4K1 MAP4K2 MAP4K3 MAPK1 MAPK11 MAPK12 MAPK13 MAPK14 MAPK1IP1L MAPK3 MAPK6 MAPK7 MAPK8 MAPK8IP3 MAPK9 MAPRE1 MAPRE3 MARCHF2 MARCHF3 MARCHF4 MARCHF6
MARCHF7 MARCHF8 MARCHF9 MARCKS MARF1 MARK2 MARK3 MARS1 MARS2 MASP2 MAST1 MAST2 MAST3 MAST4 MAT2A MATCAP1 MATCAP2 MATR3 MAU2 MAVS MAX MAZ MB21D2 MBD1 MBD2
MBD3 MBD5 MBD6 MBIP MBLAC1 MBLAC2 MBNL1 MBNL2 MBOAT2 MBOAT7 MBP MBTD1 MBTPS1 MBTPS2 MC1R MC3R MCC MCCD1 MCEE MCL1 MCM3 MCM3AP MCM5 MCM7 MCM8
MCMBP MCOLN1 MCPH1 MCRIP1 MCRS1 MCTS1 MCU MCUB MCUR1 MDC1 MDGA1 MDH1 MDH2 MDK MDM2 MDM4 MDN1 MDP1 ME2 MEA1 MEAF6 MEAK7 MECP2 MED11 MED13
MED13L MED14 MED16 MED17 MED18 MED19 MED20 MED21 MED23 MED25 MED26 MED27 MED29 MED30 MED31 MED4 MED7 MED8 MEF2A MEF2D MEGF8 MEGF9 MEIG1 MEIOB MEIS1
MEIS2 MEIS3 MELK MELTF MELTF-AS1 MEMO1 MEN1 MEOX1 MEPCE MESD MESTIT1 MET METAP1 METAP2 METRN METTL1 METTL13 METTL15 METTL21A METTL21C METTL23 METTL25 METTL2A METTL2B METTL8
METTL9 MEX3A MEX3B MEX3C MFAP2 MFAP4 MFN2 MFSD11 MFSD12 MFSD8 MGAT1 MGAT2 MGAT4A MGAT4B MGAT5B MGC16275 MGC45800 MGC72080 MGME1 MGP MGRN1 MIA2 MIA3 MIAT MIB2
MICAL2 MICALL1 MICALL2 MICOS10 MICOS10-NBL1 MICU1 MICU2 MIDN MIEF2 MIEN1 MIF MIF4GD MIGA2 MIIP MIMT1 MINDY2 MINK1 MIR100HG MIR103A2 MIR103B2 MIR106B MIR107 MIR1184-1 MIR1184-2 MIR1184-3
MIR1207 MIR1208 MIR1229 MIR1238 MIR1244-1 MIR1245A MIR1245B MIR1247 MIR1260B MIR1282 MIR1284 MIR1288 MIR1292 MIR1293 MIR130B MIR1324 MIR135B MIR141 MIR142 MIR150 MIR153-1 MIR1538 MIR1539 MIR155 MIR155HG
MIR17HG MIR181A1 MIR181A2HG MIR181B1 MIR1908 MIR191 MIR1913 MIR1914 MIR1915 MIR1915HG MIR193A MIR1973 MIR199A1 MIR199A2 MIR200C MIR21 MIR210 MIR210HG MIR2110 MIR2114 MIR2116 MIR214 MIR22 MIR2277 MIR22HG
MIR23A MIR23AHG MIR23C MIR24-2 MIR25 MIR27A MIR2861 MIR301B MIR30A MIR3117 MIR3120 MIR3124 MIR3143 MIR3148 MIR3153 MIR3155A MIR3155B MIR3170 MIR3173 MIR3175 MIR3177 MIR3178 MIR3179-1 MIR3179-2 MIR3179-3
MIR3180-1 MIR3180-2 MIR3180-3 MIR3180-4 MIR3180-5 MIR3184 MIR3187 MIR3188 MIR3190 MIR3191 MIR3193 MIR3198-1 MIR3198-2 MIR31HG MIR3200 MIR320A MIR320C2 MIR324 MIR339 MIR33B MIR3613 MIR3615 MIR3648-1 MIR3649 MIR3651
MIR3652 MIR3654 MIR3655 MIR3659 MIR365A MIR3660 MIR3661 MIR3665 MIR3667HG MIR3668 MIR3678 MIR3684 MIR3687-1 MIR3692 MIR378D2 MIR3908 MIR3912 MIR3913-1 MIR3913-2 MIR3925 MIR3926-1 MIR3926-2 MIR3928 MIR3936 MIR3941
MIR3960 MIR3973 MIR3978 MIR423 MIR425 MIR4254 MIR4258 MIR4278 MIR4280 MIR4281 MIR4289 MIR4308 MIR4321 MIR4323 MIR4434 MIR4439 MIR4440 MIR4442 MIR4449 MIR4453 MIR4453HG MIR4456 MIR4461 MIR4462 MIR4466
MIR4467 MIR4469 MIR4470 MIR4472-2 MIR4476 MIR4479 MIR4482 MIR4485 MIR4492 MIR4505 MIR450A1 MIR450A2 MIR450B MIR4513 MIR4515 MIR4516 MIR4519 MIR4521 MIR4522 MIR4523 MIR4526 MIR4529 MIR4530 MIR4531 MIR4532
MIR455 MIR4632 MIR4635 MIR4636 MIR4638 MIR4645 MIR4647 MIR4648 MIR4649 MIR4651 MIR4657 MIR4665 MIR4674 MIR4677 MIR4683 MIR4687 MIR4690 MIR4707 MIR4708 MIR4710 MIR4712 MIR4724 MIR4727 MIR4733 MIR4737
MIR4738 MIR4740 MIR4741 MIR4749 MIR4750 MIR4751 MIR4754 MIR4756 MIR4757 MIR4758 MIR4763 MIR4774 MIR4781 MIR4785 MIR4803 MIR484 MIR486-1 MIR505 MIR542 MIR548AC MIR548AD MIR548J MIR554 MIR561 MIR563
MIR575 MIR583 MIR605 MIR612 MIR620 MIR623 MIR636 MIR638 MIR639 MIR647 MIR658 MIR663A MIR663B MIR664A MIR759 MIR760 MIR762 MIR766 MIR802 MIR873 MIR92B MIR93 MIR933 MIR935 MIR936
MIR938 MIR939 MIR942 MIRLET7A1 MIRLET7A2 MIRLET7B MIRLET7BHG MIRLET7F1 MIRLET7I MIS12 MIS18A MIS18BP1 MISP MITD1 MITF MIX23 MKKS MKLN1 MKNK2 MKRN2 MKS1 MLEC MLF2 MLH1 MLLT1
MLLT10 MLLT11 MLST8 MLX MLXIP MMAA MMAB MMD MME MMGT1 MMP1 MMP10 MMP2 MMP23B MMP3 MMS19 MMS22L MND1 MNT MNX1 MOB1A MOB3A MOB4 MOGS MON1A
MON1B MORC2 MORC3 MORF4L1 MORF4L2 MORN2 MOSMO MOSPD1 MOSPD3 MOV10 MPC1 MPC2 MPDU1 MPHOSPH10 MPHOSPH8 MPLKIP MPND MPP1 MPP2 MPP4 MPPE1 MPRIP MPV17 MPV17L2 MPZL1
MR1 MRC2 MREG MRFAP1 MRFAP1L1 MRGBP MRGPRG MRGPRG-AS1 MRM1 MRM3 MRNIP MROH1 MROH6 MROH8 MRPL1 MRPL12 MRPL14 MRPL15 MRPL16 MRPL17 MRPL18 MRPL2 MRPL20 MRPL21 MRPL23
MRPL24 MRPL27 MRPL28 MRPL30 MRPL33 MRPL34 MRPL36 MRPL37 MRPL38 MRPL39 MRPL40 MRPL41 MRPL44 MRPL45P2 MRPL46 MRPL48 MRPL51 MRPL53 MRPL55 MRPL58 MRPS11 MRPS12 MRPS14 MRPS16 MRPS18A
MRPS2 MRPS23 MRPS26 MRPS27 MRPS28 MRPS31 MRPS33 MRPS34 MRPS5 MRPS7 MRRF MRTFA MS4A1 MS4A10 MS4A13 MS4A7 MSANTD2 MSANTD4 MSC MSH2 MSH3 MSH4 MSH6 MSL1 MSL2
MSL3 MSLNL MSMO1 MSRB2 MST1 MST1P2 MST1R MSTO1 MSTO2P MSX2 MT1L MT2A MTA2 MTA3 MTCH1 MTCH2 MTCL3 MTERF2 MTERF4 MTF1 MTF2 MTFP1 MTFR1 MTFR1L MTFR2
MTG1 MTG2 MTHFD1 MTHFD1L MTHFD2 MTHFD2L MTHFR MTHFS MTIF2 MTIF3 MTMR1 MTMR11 MTMR12 MTMR14 MTMR3 MTMR4 MTMR6 MTNAP1 MTOR MTR MTRES1 MTREX MTRFR MTRNR2L1 MTRNR2L10
MTRNR2L2 MTRNR2L3 MTRNR2L4 MTRNR2L6 MTRNR2L8 MTRR MTSS2 MTTP MTUS1 MTX1 MUC1 MUS81 MVB12A MVK MVP MXD1 MXD3 MXD4 MXI1 MXRA7 MXRA8 MYADM MYBBP1A MYBL1 MYC
MYCBP2 MYCBPAP MYCT1 MYD88 MYG1 MYH10 MYH14 MYH7B MYH9 MYL12B MYL5 MYL6 MYL6B MYLIP MYLK-AS1 MYLK3 MYNN MYO19 MYO1B MYO1D MYO1E MYO1F MYO3B MYO9B MYOCD
MYOF MYOZ3 MYPN MYPOP MYRF-AS1 MYSM1 MZF1 MZT1 MZT2B N4BP1 N4BP2 N4BP2L1 NAA15 NAA20 NAA30 NAA38 NAA80 NAAA NAB1 NAB2 NABP1 NABP2 NACA NACC1 NADK
NADK2 NAGK NAGLU NAGPA NAIF1 NAMPT NANOS1 NANP NANS NAP1L1 NAP1L2 NAP1L3 NAP1L4 NAP1L6P NAPA NAPB NAPEPLD NAPRT NAPSA NARF NARS1 NAT10 NAT14 NAT9 NATD1
NAXD NAXE NBEAL1 NBEAP1 NBPF1 NBPF10 NBPF11 NBPF15 NBPF3 NBPF7P NBPF9 NBR1 NCAM1 NCAM2 NCAPD2 NCAPD3 NCAPG NCAPG2 NCAPH NCAPH2 NCBP1 NCBP3 NCDN NCF1 NCF1B
NCF1C NCF2 NCF4 NCK1 NCKAP1 NCKAP1L NCKIPSD NCMAP NCOA2 NCOA3 NCOA5 NCOA7 NCOR1 NCOR2 NCR2 NCR3LG1 NCRUPAR NCS1 NCSTN NDC1 NDE1 NDEL1 NDRG1 NDST2 NDUFA1
NDUFA10 NDUFA11 NDUFA12 NDUFA13 NDUFA2 NDUFA5 NDUFA6 NDUFA7 NDUFA9 NDUFAB1 NDUFAF1 NDUFAF3 NDUFAF4 NDUFAF5 NDUFAF6 NDUFAF8 NDUFB1 NDUFB10 NDUFB11 NDUFB2 NDUFB3 NDUFB7 NDUFC1 NDUFC2 NDUFC2-KCTD14
NDUFS1 NDUFS2 NDUFS3 NDUFS4 NDUFS6 NDUFS7 NDUFS8 NDUFV1 NDUFV3 NEAT1 NECAB2 NECAB3 NECTIN1 NECTIN2 NECTIN3 NECTIN3-AS1 NEDD4L NEDD9 NEGR1 NEIL1 NEIL2 NEK6 NEK7 NEK8 NELFA
NELFB NEMP1 NEMP2 NET1 NEU1 NEURL1 NEURL2 NEURL4 NEUROD4 NEXMIF NF1 NF2 NFAT5 NFATC2 NFATC2IP NFATC3 NFATC4 NFE2L1 NFE2L2 NFIA NFIL3 NFKB2 NFKBIA NFKBIB NFKBID
NFKBIE NFKBIL1 NFS1 NFYA NFYB NFYC NGB NGDN NGF NGRN NHERF1 NHLRC2 NHLRC3 NHS NIBAN2 NICN1 NIF3L1 NINJ2 NIP7 NIPA1 NIPA2 NIPAL3 NIPSNAP2 NISCH NIT2
NKG7 NKIRAS1 NKIRAS2 NKRF NKX3-1 NKX3-2 NLE1 NLK NLRP1 NLRP10 NLRP2 NLRX1 NMD3 NME1 NME1-NME2 NME2 NME3 NME4 NME7 NME9 NMNAT1 NMRAL1 NMRK1 NMT1 NMT2
NMUR1 NNMT NNT NOC2L NOC4L NOCT NOL10 NOL11 NOL3 NOL4 NOL4L NOL6 NOL7 NOL8 NOL9 NOLC1 NOM1 NOMO1 NOMO2 NOMO3 NONO NOP14 NOP16 NOP2 NOP53
NOP56 NOP58 NOPCHAP1 NOSIP NOTCH1 NOTCH2 NOTCH2NLA NOVA1 NOXA1 NOXO1 NPAS4 NPAT NPB NPC1 NPC2 NPEPL1 NPEPPS NPHP3 NPHP3-ACAD11 NPHP3-AS1 NPHP4 NPIPB3 NPLOC4 NPM1 NPM3
NPNT NPRL2 NPTN NQO1 NQO2 NR1D1 NR1D2 NR1H2 NR2C2 NR2C2AP NR2F1 NR3C2 NR4A3 NRARP NRAS NRBF2 NRBP1 NRCAM NRDC NREP NRG2 NRIP1 NRM NRP1 NRP2
NRSN2 NRXN2 NSA2 NSD1 NSD2 NSD3 NSF NSFL1C NSL1 NSMCE1 NSMCE2 NSRP1 NSUN3 NSUN5 NSUN5P1 NSUN5P2 NT5C NT5DC2 NT5DC3 NT5M NTAQ1 NTHL1 NTMT1 NTN3 NTNG1
NTNG2 NTRK1 NUAK1 NUBP1 NUBP2 NUCB1 NUCB2 NUCKS1 NUCLEOLIN NUDC NUDCD3 NUDT10 NUDT15 NUDT16 NUDT16L1 NUDT17 NUDT18 NUDT19 NUDT2 NUDT21 NUDT22 NUDT7 NUDT9 NUF2 NUFIP1
NUFIP2 NUMB NUMBL NUP107 NUP155 NUP188 NUP210 NUP37 NUP42 NUP50 NUP54 NUP62 NUP93 NUP98 NUSAP1 NUTF2 NWD1 NXF1 NXNL2 NXPE3 NXT1 OARD1 OASL OAZ1 OCEL1
OCIAD1 OCIAD2 OCLM ODAD1 ODAD3 ODAD4 ODAPH ODC1 ODF2 ODF2L OGA OGDH OGFOD1 OGFOD2 OGFRL1 OGG1 OGT OIP5 OIP5-AS1 OLA1 OLFML3 OLMALINC OMA1 OMD ONECUT2
OPA1 OPA3 OPTN OR13C2 OR13C5 OR2A1 OR2A42 OR2B11 OR2F2 OR2T2 OR2T27 OR2T35 OR4C16 OR4F16 OR4F21 OR4F29 OR4F3 OR7E12P OR7E37P ORAI1 ORAI3 ORC1 ORC2 ORC3 ORC4
ORC6 ORMDL1 ORMDL2 ORMDL3 OS9 OSBP OSBPL11 OSBPL2 OSBPL3 OSBPL5 OSBPL8 OSBPL9 OSER1 OSGEP OSGIN1 OSGIN2 OSMR OSR2 OST4 OSTF1 OTOAP1 OTUB1 OTUB2 OTUD3 OTUD4
OTUD5 OTUD6B OTUD7B OTULIN OTULINL OTX1 OVCA2 OXCT1 OXLD1 OXR1 OXSR1 P2RX1 P2RX2 P2RX4 P2RX6 P2RX6P P2RX7 P2RY10 P2RY11 P2RY12 P2RY2 P3H1 P3H4 P4HA1 P4HB
PABIR1 PABPC1 PABPC1L PABPC5 PABPN1 PACRGL PACS1 PACSIN2 PADI2 PAF1 PAFAH1B1 PAFAH1B2 PAFAH1B3 PAFAH2 PAG1 PAGR1 PAIP1 PAIP2 PAIP2B PAK1IP1 PAK4 PALB2 PALD1 PALMD PALS1
PALS2 PAM PAM16 PAN2 PAN3 PAN3-AS1 PANK2 PANK3 PANX1 PAOX PAPOLA PAPOLB PAPPA PAPSS1 PAQR4 PAQR8 PARD3 PARG PARK7 PARL PARP1 PARP10 PARP12 PARP15 PARP2
PARP4 PARP8 PARP9 PARPBP PART1 PASK PATE2 PATL1 PATZ1 PAWR PAX2 PAXBP1 PAXBP1-AS1 PAXIP1 PBDC1 PBLD PBX1 PBX2 PBX3 PC PCBD1 PCBD2 PCBP1 PCBP1-AS1 PCBP2
PCBP4 PCCA PCCB PCDH10 PCDH17 PCDH18 PCDH9 PCDHGC3 PCDHGC5 PCED1B PCF11 PCGF2 PCGF3 PCID2 PCIF1 PCK2 PCLAF PCM1 PCMT1 PCNA PCNA-AS1 PCNP PCNT PCNX3 PCNX4
PCOLCE PCP4L1 PCSK4 PCSK5 PCTP PCYOX1 PCYOX1L PCYT1A PCYT2 PDCD1 PDCD10 PDCD11 PDCD1LG2 PDCD2L PDCD4 PDCD6 PDCD6IP PDCD7 PDCL PDCL3 PDE1B PDE4A PDE4D PDE6D PDE7A
PDE7B PDE8A PDE9A PDF PDGFC PDGFRA PDHB PDHX PDIA3P1 PDIA4 PDIA5 PDIA6 PDK1 PDK2 PDLIM4 PDLIM5 PDP1 PDP2 PDPK1 PDS5B PDSS2 PDXDC1 PDXDC2P-NPIPB14P PDXP PDZD7
PDZD8 PDZRN3 PEAK1 PEAK3 PEDS1 PEDS1-UBE2V1 PEF1 PEG3 PELP1 PEMT PEPD PER1 PER2 PER3 PES1 PET100 PET117 PEX1 PEX12 PEX13 PEX2 PEX3 PEX39 PEX7 PFDN4
PFKFB4 PFKL PFKM PFN1 PFN1P2 PFN2 PFN4 PGAM1 PGAM2 PGAM5 PGAP1 PGAP2 PGAP6 PGBD2 PGBD4 PGD PGK1 PGK2 PGM1 PGM2 PGM2L1 PGM3 PGP PGPEP1 PGPEP1L
PGRMC2 PGS1 PHB2 PHC2 PHC3 PHETA1 PHF1 PHF10 PHF12 PHF13 PHF14 PHF20 PHF20L1 PHF21A PHF21B PHF23 PHF5A PHF6 PHF7 PHF8 PHIP PHKB PHKG1 PHKG2 PHLDA1
PHLDA2 PHLDA3 PHLDB1 PHLDB3 PHLPP1 PHOSPHO1 PHOSPHO2 PHOSPHO2-KLHL23 PHOX2B PHPT1 PHRF1 PHTF2 PHYH PHYHD1 PHYHIPL PI16 PI4K2A PI4K2B PI4KA PI4KAP2 PIAS1 PIAS3 PIAS4 PIBF1 PICALM
PIDD1 PIERCE1 PIEZO2 PIGA PIGF PIGG PIGL PIGM PIGN PIGO PIGP PIGU PIGV PIGW PIGX PIGY PIH1D1 PIK3C3 PIK3CA PIK3CD PIK3CD-AS1 PIK3R1 PIK3R2 PIK3R3 PIK3R4
PIK3R5 PIK3R6 PIKFYVE PILRA PILRB PIM1 PIM3 PIMREG PIN1 PIP4K2B PIP4K2C PIP4P1 PIP4P2 PIP5K1C PIP5KL1 PIR PITHD1 PITPNA PITPNC1 PITRM1 PIWIL2 PJA1 PJA2 PJVK PKD1
PKD1L1-AS1 PKD2 PKDCC PKIA PKM PKMYT1 PKN2 PKNOX1 PKNOX2 PKP3 PKP4 PLA2G10 PLA2G12A PLA2G15 PLA2G4F PLA2G6 PLAA PLAC8 PLAG1 PLAT PLAU PLAUR PLCB1 PLCB3 PLCB4
PLCG1 PLCG2 PLCL1 PLCXD1 PLCXD2 PLD1 PLD3 PLD6 PLEC PLEK PLEKHA2 PLEKHA3 PLEKHA6 PLEKHA7 PLEKHA8 PLEKHA8P1 PLEKHB2 PLEKHG2 PLEKHG4 PLEKHH2 PLEKHH3 PLEKHM1P1 PLEKHM3 PLEKHN1 PLEKHO1
PLEKHO2 PLGRKT PLIN2 PLIN3 PLK1 PLK2 PLK3 PLK4 PLOD2 PLP1 PLP2 PLPBP PLPP3 PLPP5 PLPP6 PLS3 PLXNA2 PLXNB2 PM20D2 PMAIP1 PMEPA1 PMF1 PMF1-BGLAP PML PMPCA
PMS1 PMS2 PMS2P1 PMS2P2 PMS2P4 PMS2P5 PMVK PNCK PNISR PNKD PNKP PNN PNPLA4 PNPLA6 PNPLA7 PNPLA8 PNPO PNRC1 PNRC2 POC1B POC1B-GALNT4 POC5 PODNL1 PODXL2 POFUT3
POFUT4 POGK POGLUT3 POGZ POLA2 POLD1 POLD2 POLD4 POLDIP2 POLDIP3 POLE POLE3 POLE4 POLG POLG2 POLH POLI POLK POLL POLM POLQ POLR1A POLR1C POLR1D POLR1E
POLR1G POLR2A POLR2B POLR2D POLR2E POLR2G POLR2H POLR2I POLR2J POLR2J2 POLR2J3 POLR2J4 POLR2K POLR2L POLR2M POLR3A POLR3B POLR3C POLR3D POLR3E POLR3G POLR3GL POLR3K POLRMT POM121
POM121C POM121L10P POM121L1P POM121L2 POM121L4P POM121L9P POMK POMP POMT2 POMZP3 POP4 POPDC2 POPDC3 POR POSTN POT1 POTEE POTEG POTEH POU2AF1 POU2F1 POU2F2 POU3F1 POU3F2 POU3F3
POU3F4 POU4F1 PPAN PPAN-P2RY11 PPARD PPARGC1B PPBPP2 PPCDC PPDPF PPFIA3 PPFIBP1 PPFIBP2 PPIA PPIAL4D PPIAL4E PPIAL4F PPIB PPIC PPIF PPIL3 PPIL4 PPIP5K1 PPM1B PPM1D PPM1G
PPM1K PPM1L PPM1M PPOX PPP1CA PPP1CB PPP1CC PPP1R12A PPP1R12B PPP1R12C PPP1R13L PPP1R14B PPP1R15A PPP1R15B PPP1R16B PPP1R1B PPP1R27 PPP1R35 PPP1R37 PPP1R3C PPP1R3D PPP1R3E PPP1R3F PPP1R7 PPP1R8
PPP1R9B PPP2CA PPP2R1A PPP2R1B PPP2R2A PPP2R3C PPP2R5A PPP2R5B PPP2R5E PPP3CA PPP3CA-DT PPP3CB PPP3CC PPP3R1 PPP4C PPP4R1L PPP4R2 PPP4R3A PPP4R3B PPP5C PPP6C PPP6R1 PPP6R3 PPTC7 PQBP1
PRADC1 PRAF2 PRAMEF15 PRAMEF4 PRAMEF9 PRC1 PRCC PRDM10 PRDM10-DT PRDM11 PRDM7 PRDM9 PRDX1 PRDX5 PREB PRECSIT PRELID3A PREP PREPL PREX1 PRICKLE2 PRIMPOL PRKAB1 PRKAB2 PRKACA
PRKAG1 PRKAR1B PRKAR2B PRKCA PRKCB PRKCD PRKCE PRKCSH PRKD2 PRKRA PRKRIP1 PRLH PRLR PRMT1 PRMT2 PRMT2IP PRMT5 PRMT7 PRNP PROC PROCA1 PRORP PROSER1 PROSER3 PRP4K
PRPF18 PRPF31 PRPF38A PRPF4 PRPF40A PRPF40B PRPF8 PRPH PRPS1 PRPSAP1 PRPSAP2 PRR11 PRR12 PRR13 PRR14 PRR14L PRR19 PRR20A PRR20B PRR20C PRR20D PRR20E PRR29 PRR34 PRR7
PRRC1 PRRG2 PRRT2 PRRT4 PRRX1 PRSS12 PRSS23 PRSS27 PRTG PRXL2B PSAP PSAT1 PSCA PSD PSEN1 PSENEN PSG11 PSG2 PSG8 PSG9 PSIP1 PSKH1 PSMA3 PSMA3-AS1 PSMA4
PSMA5 PSMB1 PSMB10 PSMB2 PSMB3 PSMB8 PSMC1 PSMC3 PSMC3IP PSMD1 PSMD10 PSMD12 PSMD13 PSMD14 PSMD2 PSMD3 PSMD4 PSMD5 PSMD6 PSMD8 PSMD9 PSME1 PSME2 PSME3 PSME3IP1
PSME4 PSMG1 PSMG3 PSMG4 PSPH PSTPIP2 PTAR1 PTBP1 PTBP3 PTCD1 PTCD2 PTCD3 PTCH1 PTCH2 PTDSS2 PTEN PTGER1 PTGES3 PTGFR PTGR1 PTGR3 PTK2 PTK2B PTK6 PTMA
PTMS PTOV1 PTP4A1 PTP4A2 PTPA PTPDC1 PTPN1 PTPN11 PTPN12 PTPN13 PTPN14 PTPN18 PTPN2 PTPN21 PTPN22 PTPN23 PTPN3 PTPN4 PTPN6 PTPN7 PTPRB PTPRCAP PTPRG PTPRH PTPRK
PTRH1 PTRH2 PTX3 PUF60 PUM3 PURA PURB PUS1 PUS10 PUS7 PUSL1 PVR PVRIG PWWP2A PXDC1 PXDN PXK PXMP2 PXMP4 PXN PXT1 PYCARD PYCR1 PYCR2 PYCR3
PYGB PYGM PYGO2 PYM1 QKI QNG1 QPRT QRICH1 QRSL1 QTGAL QTRT1 R3HCC1 R3HCC1L R3HDM1 RAB10 RAB11A RAB11B RAB18 RAB1A RAB1B RAB22A RAB26 RAB2B RAB30 RAB33A
RAB33B RAB34 RAB35 RAB36 RAB39A RAB3A RAB3GAP1 RAB3GAP2 RAB40B RAB40C RAB43 RAB4B RAB4B-EGLN2 RAB5B RAB5C RAB6A RAB8A RABAC1 RABEP1 RABEP2 RABEPK RABGEF1 RABGGTA RABL2A RABL2B
